# ELF5 (E74 like ETS transcription factor 5)

Organism: Homo sapiens
Source: ChEA3 tissue library, innate immunity
Content: genes co-expressed with the factor in samples of this tissue

Co-expressed genes (300):
LDHBP1, BRDT, OVCH2, CYP2W1, SHCBP1L, PRR19, RP11-124L9.1, RP11-454F8.2, RP11-124D2.7, AC023491.2, STMND1, RP11-270M14.1, TTLL6, HIF3A, AL355480.4, AC007881.4, OR4A14P, GRAMD2A, CLNK, INSL6, MYADML, PBOV1, RP11-467J12.4, RP11-597G23.1, FAM32BP,
RP11-266L9.1, CD300LG, XAGE5, CTC-543D15.1, COX6B2, C17orf100, GOT2P2, SPINK2, CCDC27, IAPP, XDH, BTNL9, CNR2, USP9YP3, LCN15, RP11-260N14.1, AC004076.7, PNLIPRP1, CDH18, CYP4F32P, UPF3AP3, LEAP2, RPL29P33, KCNJ16, YWHAQP5,
AC016894.1, FMO6P, CTC-281F24.3, HYAL4, NYAP2, KCNK3, RPL10P14, CTD-3006G17.2, PAH, CFHR1, YWHAEP7, FUT2, VSIG1, VSTM4, RP11-570L14.1, GNMT, RP11-515E23.1, FAR2P3, FAM153A, TUBA5P, ANKS4B, MYRFL, CDHR4, CLDN19, RP5-1106H14.1,
GOT2P3, KCNA7, HNF1A, BOLL, TMEM213, AC008264.4, AC068724.1, BIN2P1, MYBPC1, RP4-800O15.3, RP11-795A2.2, RP11-972P1.8, RP11-8P13.1, NDUFAF4P4, AC066692.3, AIFM1P1, RP11-795A2.3, CTC-457E21.4, AC004941.5, ZC3HAV1L, RP1-131F15.2, ALG1L3P, KB-1205A7.1, RP3-405J10.5, RP11-293B20.2,
H4C10P, APOF, NDUFA3P1, FAM170A, RP11-176H8.3, AC010412.1, AC022405.1, MAGEA9B, LRIT2, TERF1P5, CTC-539A10.7, AKR1B10, USHBP1, FLJ42102, RP11-330C7.3, CTD-2017C7.3, RP11-177A2.5, CELA2A, RPL7P25, CTB-167G5.6, HMGB3P22, RP11-578F21.1, GREP1, CH507-152C13.4, CYP2F2P,
FBXO24, RP11-382B18.3, SLC25A15P5, RP11-531F16.3, KCNK12, OR7E97P, ZNF208, RASSF9, RP11-114F3.5, RP11-39E3.4, STRA6, CYP4F8, RP11-231P20.2, ADGRD2, GPR52, SFTPA2, GJD4, CRYZP1, TPTEP1, SPDYE21, TAT, RHBG, CTB-102L5.4, AC005086.3, HNRNPA1P64,
AC097523.1, MESP2, TMEM105, RPL18P10, TAC4, HLA-DOB, ZNF563, GRM4, AC005517.3, RP11-631M21.7, PDCD5P2, RP11-364B6.2, ZNF716, DPY19L1P2, RP11-10K17.3, AKNAD1, B3GALNT1P1, RPL29P25, SLC14A2, RPL9P30, CYP4F62P, C6orf141, RP11-44D5.1, RP11-203I2.2, RP11-1415C14.3,
MARCHF10, BCL2L15, TCF23, AC079753.4, EXTL1, RP11-644F5.10, LGALS4, SMIM18, KRT15, RP11-624J6.2, SCART1, CCL16, HMGB1P39, TSPAN19, RP11-310N16.1, RP11-472I20.5, CDK4P1, RP1-130L23.1, HLA-DOA, RP5-1021I20.4, AC004453.8, GIPR, SLC36A2, PAX4, ASPA,
EFCAB3, CCDC142, CRIP3, TPI1P3, RPL7P26, CYP4B1, WDR93, RP3-415N12.1, INGX, SLC36A3, CLEC9A, ZNF816, CLPS, MANSC1, GAPDHP62, RP11-169L17.3, ZNF114, CYP4F60P, TSPAN10, PDE11A, RP1L1, RP11-1079J22.1, STPG4, AC010886.2, ZNF396,
PPIAL4E, OR1AB1P, AP006285.1, AP006285.2, HARBI1, AC016734.2, RP11-397E7.1, HSD17B13, LYPD5, CNFN, RP11-259P15.1, PCDHGA8, ZNF843, RP1-27O5.3, AGBL4, CEACAM22P, DNAH2, ZNF527, NUGGC, ACTG1P23, NOSTRIN, ARGFX, YWHAQP6, ZNF726, FSD2,
AC129778.2, ZNF969P, GGT6, POLR2J2, AL354828.2, ZSCAN4, C6orf132, C7, RPL17P22, PATJ, CCDC144CP, RP11-730A19.5, ZNF665, PRSS8, RP11-58E21.1, NOA1, SCNN1A, SLC52A1, FAM227B, NOS1, PFN1P8, SACK1F, AC005281.1, ELOCP33, LRRC37A7P,
AC000095.12, KLK11, CTD-2026D20.3, C1orf167, NPFFR1, CATSPERG, RP11-382D8.5, RP11-15G8.1, RP11-151F5.2, PCDHGA6, ZNF486, DOC2B, C8orf34, THAP9, RP5-1198O20.5, RPS6P20, TSEN2, ZNF485, CH17-12M21.1, ART4, RAD51B, RPS19P3, FABP2, RP11-99A14.1, DOC2A
